Organism: Mus musculus
Source: miRecords validated targets

Validated targets (1):
- Hoxa2 (homeobox A2): PMID 21324897

microRNA: mmu-miR-3960
